DisGeNET Gene-Disease Associations
Organism: Homo sapiens
Source: Harmonizome
Gene-disease associations sourced from curated repositories, GWAS catalogues, animal models and the scientific literature

Mucocele Of Appendix: BRCA1
Congestive Ophthalmopathy: PTGS2, SCD
Cancer Of Lymph Node: KCNH1, MLH1, TP53, TWIST1
Minor Oral Aphthous Ulceration: IL18, IL4, IL4R, INSRR, MEFV, NLRP12
Temporal Hypotrichosis: GJB2, KRT85, SOX11
  Reduced or lacking hair growth in the temporal region (i.e., around the temples on the side of the skull). (Human Phenotype Ontology, HP_0004524)
Congenital Dilatation Of Pulmonary Artery: FBN1
15Q24 Microdeletion: CSK, NEIL1, PML, SIN3A, SUMO3
Abnormality Of The Parathyroid Physiology: PTH
  A functional abnormality of the parathyroid gland. (Human Phenotype Ontology, HP_0011767)
Pontiac Fever: IFNG, TLR5
  A legionellosis that involves a milder respiratory illness without pneumonia. Symptoms include fever, headache and muscle aches which last for 2 to 5 days. (Human Disease Ontology, DOID_0050150)
Ameloblastic Carcinoma: BRAF, CDKN2A, HIF1A, NOTCH1, ZEB1
Human Anaplasmosis: IFNG, IL10
Lethal Congenital Contracture Syndrome: ERBB3
Prostate Phyllodes Tumor: AR, EGFR, ERBB2
Slow Channel Syndrome: ACHE, CHRNE, COLQ, CST7, DBNL, PLEC
Developmental Delay, Epilepsy, And Neonatal Diabetes: ABCC8, INS, KCNJ11, PTF1A
Cholesterol Ester Storage Disease: ABCA1, CES1, LIPA
Metastatic Ductal Breast Carcinoma: VEGFA
Scaphocephaly: FGFR2
Posterior Lenticonus: LAMB2, NCOA6, PYDC1
  A conical projection of the posterior surface of the lens, occurring as a developmental anomaly. (Human Phenotype Ontology, HP_0011502)
Spinal Osteophytosis: TGFB1
Dystrophic Cardiomyopathy: CYBB, DMD, GJA1, PRKN, TRPV2
Chronic Pyelonephritis: ITGA2
Gastric Ulcer Benign: CXCL8, IGH, IL10
Renal Dysgenesis: ANOS1, FGFRL1, HDAC1
Canalicular Adenoma: ANO1
Congenital Dislocation: CHST3, FLNB
Liver Abscess, Pyogenic: CAMP, CRP
Diverticular Disease Of Colon: CALCA, COL1A1, COL3A1, ELN, SERPINA1
Uterine Ischaemia: TNF
Polyglucosan Body Myopathy 1 With Or Without Immunodeficiency: RBCK1, RNF31
